# Hepatocellular carcinoma

Organism: Rattus norvegicus
Source: miEAA, KEGG mature

microRNAs (40):
rno-miR-351-5p rno-miR-34a-5p rno-miR-292-5p rno-miR-378a-3p rno-miR-30a-5p rno-let-7a-5p rno-miR-30b-5p rno-miR-29a-3p rno-miR-19b-3p rno-miR-30c-1-3p rno-miR-132-3p rno-miR-338-3p rno-miR-93-5p rno-miR-200a-3p rno-let-7e-5p rno-miR-146a-5p rno-miR-21-5p rno-miR-322-5p rno-miR-144-3p rno-miR-1-3p rno-miR-16-5p rno-miR-216a-5p rno-miR-18a-5p rno-miR-320-3p rno-miR-384-5p
rno-miR-29b-1-5p rno-miR-21-3p rno-miR-212-3p rno-miR-499-5p rno-miR-106b-5p rno-miR-494-3p rno-miR-129-5p rno-let-7d-5p rno-miR-98-5p rno-miR-181a-5p rno-miR-26b-5p rno-miR-363-3p rno-miR-290 rno-miR-26a-5p rno-miR-30c-5p
